# sex determination

Organism: Xenopus laevis
Source: Gene Ontology annotations
Aspect: biological process
Evidence codes: ISS sequence or structural similarity

Any process that establishes and transmits the specification of sexual status of an individual organism.

Genes annotated directly (1):
- tcf21.L (transcription factor 21 L homeolog): acts upstream of or within, ISS

Further genes annotated to more specific terms (2):
dmrt1.L, fgf9.S

Identifier: GO:0007530
Parent terms: is a developmental process involved in reproduction
Child terms with annotated genes: male sex determination (2)
